Organism: Homo sapiens
Source: DSigDB
Evidence: PubChem bioassay activity

Targets (14):
- AHR (aryl hydrocarbon receptor): AhR Potency (uM) 12.2649 uM
- CYP19A1 (cytochrome P450 family 19 subfamily A member 1): Potency 7.1669 uM
- CYP1A2 (cytochrome P450 family 1 subfamily A member 2)
- CYP2C19 (cytochrome P450 family 2 subfamily C member 19): Potency 0.0251 uM
- CYP2C9 (cytochrome P450 family 2 subfamily C member 9): Potency 0.3162 uM
- CYP2D6 (cytochrome P450 family 2 subfamily D member 6 (gene/pseudogene)): Potency 1.0 uM
- CYP3A4 (cytochrome P450 family 3 subfamily A member 4): Potency 0.5012 uM
- DRD3 (dopamine receptor D3)
- HCRTR1 (hypocretin receptor 1)
- HSP90AA1 (heat shock protein 90 alpha family class A member 1): AC50_uM 0.195 uM
- IDH1 (isocitrate dehydrogenase (NADP(+)) 1): Potency 23.1093 uM
- KCNK3 (potassium two pore domain channel subfamily K member 3)
- TDP1 (tyrosyl-DNA phosphodiesterase 1): Potency 14.581 uM
- VDR (vitamin D receptor): Potency 79.4328 uM

Compound: miconazole
